# cellular response to hydrostatic pressure

Organism: Mus musculus
Source: Gene Ontology annotations
Aspect: biological process
Evidence codes: IEA electronic annotation; IMP mutant phenotype; ISO sequence orthology

Any process that results in a change in state or activity of a cell (in terms of movement, secretion, enzyme production, gene expression, etc.) as a result of a hydrostatic pressure stimulus. Hydrostatic pressure is the force acting on an object in a system where the fluid is at rest (as opposed to moving). The weight of the fluid above the object creates pressure on it.

Genes annotated directly (3):
- Pik3ca (phosphatidylinositol-4,5-bisphosphate 3-kinase catalytic subunit alpha): involved in, IMP PMID:30568254
- Pkd2 (polycystin 2, transient receptor potential cation channel): involved in, IEA; ISO
- Plec (plectin): involved in, IMP (part of myoblast differentiation) PMID:25447312

Identifier: GO:0071464
Synonyms: cellular response to static fluid pressure
Parent terms: is a response to hydrostatic pressure; is a cellular response to chemical stress; is a cellular response to water stimulus
